Organism: Homo sapiens
Source: Harmonizome dataset CCLE Cell Line Gene Mutation Profiles
Set type: cell line
Association: gene-cell line associations by mutation of gene in cell line
Measurement: gene mutation by hybrid capture sequencing

Genes (86):
- AAK1 (AP2 associated kinase 1)
- ABCC4 (ATP binding cassette subfamily C member 4 (PEL blood group))
- ADAM28 (ADAM metallopeptidase domain 28)
- ADAMTS19 (ADAM metallopeptidase with thrombospondin type 1 motif 19)
- ADGRG4 (adhesion G protein-coupled receptor G4)
- ALPK1 (alpha kinase 1)
- ALS2 (alsin Rho guanine nucleotide exchange factor ALS2)
- AURKC (aurora kinase C)
- AXIN1 (axin 1)
- AXL (AXL receptor tyrosine kinase)
- CACNB2 (calcium voltage-gated channel auxiliary subunit beta 2)
- CD44 (CD44 molecule (IN blood group))
- CDK11B (cyclin dependent kinase 11B)
- CDKL5 (cyclin dependent kinase like 5)
- CEP43 (centrosomal protein 43)
- CLTCL1 (clathrin heavy chain like 1)
- CNTN6 (contactin 6)
- CTBP1 (C-terminal binding protein 1)
- DDR2 (discoidin domain receptor tyrosine kinase 2)
- DGKB (diacylglycerol kinase beta)
- DICER1 (dicer 1, ribonuclease III)
- EPHA6 (EPH receptor A6)
- F8 (coagulation factor VIII)
- FBN1 (fibrillin 1)
- FCRL4 (Fc receptor like 4)
- FGFR3 (fibroblast growth factor receptor 3)
- FLI1 (Fli-1 proto-oncogene, ETS transcription factor)
- FMN2 (formin 2)
- FN1 (fibronectin 1)
- FOXP1 (forkhead box P1)
- GLI3 (GLI family zinc finger 3)
- GOLGA5 (golgin A5)
- GOPC (golgi associated PDZ and coiled-coil motif containing)
- GRIA3 (glutamate ionotropic receptor AMPA type subunit 3)
- HERC2 (HECT and RLD domain containing E3 ubiquitin protein ligase 2)
- HIF1A (hypoxia inducible factor 1 subunit alpha)
- HNF1A (HNF1 homeobox A)
- ILK (integrin linked kinase)
- ITPR2 (inositol 1,4,5-trisphosphate receptor type 2)
- KLK7 (kallikrein related peptidase 7)
- LAMP1 (lysosome associated membrane protein 1)
- LATS2 (large tumor suppressor kinase 2)
- LETM2 (leucine zipper and EF-hand containing transmembrane protein 2)
- LIF (LIF interleukin 6 family cytokine)
- MAP2K5 (mitogen-activated protein kinase kinase 5)
- MAP3K5 (mitogen-activated protein kinase kinase kinase 5)
- MCM4 (minichromosome maintenance complex component 4)
- MYLK (myosin light chain kinase)
- MYO18B (myosin XVIIIB)
- MYO3A (myosin IIIA)
- NACA (nascent polypeptide associated complex subunit alpha)
- NCAM1 (neural cell adhesion molecule 1)
- NEK3 (NIMA related kinase 3)
- NIPBL (NIPBL cohesin loading factor)
- NPM1 (nucleophosmin 1)
- NPRL2 (NPR2 like, GATOR1 complex subunit)
- NR1H2 (nuclear receptor subfamily 1 group H member 2)
- OBSCN (obscurin, cytoskeletal calmodulin and titin-interacting RhoGEF)
- PAX3 (paired box 3)
- PCSK7 (proprotein convertase subtilisin/kexin type 7)
- PDGFRA (platelet derived growth factor receptor alpha)
- PDK4 (pyruvate dehydrogenase kinase 4)
- PGR (progesterone receptor)
- PIK3C2A (phosphatidylinositol-4-phosphate 3-kinase catalytic subunit type 2 alpha)
- PIK3CA (phosphatidylinositol-4,5-bisphosphate 3-kinase catalytic subunit alpha)
- PIK3CD (phosphatidylinositol-4,5-bisphosphate 3-kinase catalytic subunit delta)
- PIKFYVE (phosphoinositide kinase, FYVE-type zinc finger containing)
- PMS1 (PMS1 homolog 1, mismatch repair system component)
- PRKD1 (protein kinase D1)
- PRKDC (protein kinase, DNA-activated, catalytic subunit)
- PTPN11 (protein tyrosine phosphatase non-receptor type 11)
- RBL1 (RB transcriptional corepressor like 1)
- RECQL4 (RecQ like helicase 4)
- RET (ret proto-oncogene)
- ROS1 (ROS proto-oncogene 1, receptor tyrosine kinase)
- RPS6KA5 (ribosomal protein S6 kinase A5)
- STK25 (serine/threonine kinase 25)
- STK31 (serine/threonine kinase 31)
- TLR4 (toll like receptor 4)
- TMEM123 (transmembrane protein 123)
- TP73 (tumor protein p73)
- TRPS1 (transcriptional repressor GATA binding 1)
- TSC1 (TSC complex subunit 1)
- UBE3B (ubiquitin protein ligase E3B)
- VEGFC (vascular endothelial growth factor C)
- ZNF608 (zinc finger protein 608)

Gene list: SNU1076
cell line derived from upper_aerodigestive_tract (Cancer Cell Line Encyclopedia)
